Vaccinia virus Ankara 30.0k hypothetical protein
Homo sapiens, Enrichr library Virus-Host PPI P-HIPSTer 2020

Set type: human proteins that interact, or are predicted to interact, with a virus or viral protein
Resource: http://phipster.org/

Genes (25):
- RNPS1 (RNA binding protein with serine rich domain 1)
- EGFR (epidermal growth factor receptor)
- NPM1 (nucleophosmin 1)
- YWHAG (tyrosine 3-monooxygenase/tryptophan 5-monooxygenase activation protein gamma)
- VCAM1 (vascular cell adhesion molecule 1)
- YWHAQ (tyrosine 3-monooxygenase/tryptophan 5-monooxygenase activation protein theta)
- APP (amyloid beta precursor protein)
- YWHAZ (tyrosine 3-monooxygenase/tryptophan 5-monooxygenase activation protein zeta)
- YWHAB (tyrosine 3-monooxygenase/tryptophan 5-monooxygenase activation protein beta)
- SUMO2 (small ubiquitin like modifier 2)
- CDK2 (cyclin dependent kinase 2)
- BRCA1 (BRCA1 DNA repair associated)
- EZR (ezrin)
- STAT1 (signal transducer and activator of transcription 1)
- GRB2 (growth factor receptor bound protein 2)
- SRC (SRC proto-oncogene, non-receptor tyrosine kinase)
- YWHAE (tyrosine 3-monooxygenase/tryptophan 5-monooxygenase activation protein epsilon)
- CSNK2A1 (casein kinase 2 alpha 1)
- SFN (stratifin)
- MSN (moesin)
- CD8A (CD8 subunit alpha)
- VCP (valosin containing protein)
- ELAVL1 (ELAV like RNA binding protein 1)
- STAT3 (signal transducer and activator of transcription 3)
- PFAS (phosphoribosylformylglycinamidine synthase)
